Organism: Homo sapiens
Source: ChEA3, ARCHS4 co-expression library
Content: the 300 genes whose expression follows the factor's most closely across public RNA-seq samples

Co-expressed genes (300):
MAP1LC3P, FASTKD5, STARD9, ZNF513, ZNF850, ZFP42, TRAJ8, NANOG, TERF1, CATSPER3, HELLS, SINHCAF, ZNF814, GRINA, OSGEPL1, NUCB1, WDR25, OR5T1, XBP1P1, MINK1, TSEN2, USP44, ZNF431, PRKACA, L1TD1,
MGAT4B, PRDM14, TAAR9, TRNAU1AP, MTND5P41, GJC1, ZNF8, CAPNS1, RAB5C, CRIPTO, VASH2, TYW5, CHMP4B, ZNF738, DNAJB2, NR6A1, ZNF121, TRIM71, GLB1L3, RAB1B, OR13C9, VRTN, IGKV6D-41, RHOC, DDX50P1,
WRAP73, RALGAPA1P1, RAD51D, SDF4, TMEM106B, EXOGP1, CHD7, APELA, MSH2, ZNF264, ZNF101, G3BP1, MTO1, EIF4E, ZNF587, ZNF713, GNB2, P4HB, QTRT2, ZNF37A, CHEK1, SALL4, ZBTB3, ZNF891, SS18L2,
MYO1C, TIMP2, CDC42BPB, POLR3G, KNOP1, DNMT3B, PLXNB2, MRPL42, MSH6, LIN28A, DPPA4, BRD8, PHC1, RRAS, ZNF141, ZNF320, LAMP1, INF2, MMS22L, WBP2, DNAJC5, ZNF724, NIBAN2, ATP6V0C, TLE5,
CD81, ZBTB8B, ACADVL, PGBD2, NFE2L1, N4BP2, ZNF100, ABHD12B, AASS, SRSF10, ATAD5, MAP7D1, RWDD3, DCAF16, ZNF626, FLOT1, CLPTM1, RBM28, POLR1G, LRP10, DAB2IP, CA5A, TFAP4, ZNF793, GUSBP3,
PIP5K1C, ATN1, JARID2, MTCO3P10, SLC7A3, TRIM73, ZNF785, NASP, SIRPA, CALM3, GNB1, ZNF701, ZNF649, TMEM170A, RAX2, LINC02210, BCL2L2, NOMO2, PLEKHM2, EYA3, FAM221A, FLVCR1, EXOSC6, CTDNEP1, TAF9BP1,
CLTB, ATP6V0A2, NLGN4X, AFG2A, ZNF619, LAMB2, CLEC2D, NCBP2, XRCC5, INPPL1, CECR2, ZNF675, GSTCD, ZNF544, CRACR2A, MDM4, JADE1, CHEK2, ZNF107, KIF1C, NHERF2, ZNF426, MTF2, POLR2J3, ZNF829,
TFE3, AKT1, GINS4, NUP43, SLC39A7, GTF2IP5, TCF23, HNRNPA1, ZNF195, GINS1, CRTAP, SPATA6L, LASP1, ZNF587B, RIF1, LRRC57, CAPN2, ZBTB7B, ADAM15, ATP1A1, ZSCAN10, ANKLE1, NPTN, PPP1R9B, DNMT3A,
CAMTA2, PPARGC1B, PRR19, ZNF486, CD151, ZNF813, ARF3, ACOXL, CENPB, NDST1, SFXN2, GIPC1, CRIPTO3, ARID3B, TSPAN9, ZNF43, APP, PAN3, NBL1, PAICS, XPNPEP3, CBX5, AGO3, PPP1R12C, MPV17L,
HCAR1, RER1, CLSTN1, BSG, CHD1, ZNF674, ZNF207, TMEM63B, CNMD, ZNF766, PSIP1, HELB, TBC1D9B, ZNF826P, VENTXP4, POU2F1, ZBTB4, PIAS2, AP4S1, TSLIG3C, GNAI2, PLOD1, DBF4B, ZNF765, RAC1,
BEND3, POGZ, OLA1P3, KDELR2, DPP3P1, TLN1, TIGD1, ZNF273, NOL9, ANXA11, CSRP1, GAA, GCNT2, SH2D6, CORO1B, HAUS6, PHC2, TOM1L2, TMEM184B, ZIK1, GANAB, FAM124A, LMF2, RPP14, PHIP,
ZNF519, SLC4A2, MED17, BCLAF1, MXD4, BEND4, TAOK2, TSPAN4, CYP3A43, GTF2IP7, SHPRH, PTGR2, ICE2, SORBS3, SHISAL2A, SLC14A2, GPR107, WDR12, ZNF382, SLC16A3, RXRA, LHFPL5, CXADR, YKT6, CYB5R3

Transcription factor: ZNF551 (zinc finger protein 551)
